# Tetanus

Organism: Homo sapiens
Source: Enrichr library Rare Diseases GeneRIF Gene Lists
Set type: genes associated with a disease
Resource: https://www.ncbi.nlm.nih.gov/gene/about-generif

Genes (92):
AGFG1, ALOX15, ANKRD27, APP, B3GAT1, BDNF, C3, CAV1, CCL25, CCL28, CCR6, CD19, CD27, CD28, CD34, CD4, CIITA, CLEC10A, CTLA4, CTSE, CX3CL1, CXCL8, CXCR5, CXCR6, DLAT,
DPP4, ERBB2, EZR, F2R, F8, FCER1A, FCGR2B, FLOT2, FLT3LG, FOLH1, HLA-A, HLA-DQA1, HLA-DQB1, HLA-DRB1, HLA-DRB3, HLA-G, HSP90AA1, IFNB1, IFNG, IGF1, IL10, IL12B, IL12RB1, IL13, IL18,
IL2, IL3, IL4, IL4R, IL5, IL6, IRAK1, ITGAX, JAK3, KMT2A, LILRB1, LRP1, MKI67, MSN, NSF, PASD1, PAX5, PRDM1, PTPN22, RAB21, RDX, RHD, SCN1A, SELL, SNAP23,
SNAP25, STX12, TGFB1, TLR2, TLR4, TLR9, TNF, TNFRSF10B, TNFRSF18, TNFSF18, TOLLIP, VAMP2, VAMP3, VAMP7, VAMP8, VTI1B, WNT5A
